positive regulation of DNA endoreduplication
Rattus norvegicus, Gene Ontology annotations

Any process that activates or increases the frequency, rate or extent of DNA endoreduplication.

Identifier: GO:0032877
Synonyms: positive regulation of DNA endoreplication; positive regulation of DNA re-duplication; up regulation of DNA endoreduplication; up-regulation of DNA endoreduplication; upregulation of DNA endoreduplication
Parent terms: is a regulation of DNA endoreduplication; is a positive regulation of cell cycle process; is a positive regulation of DNA-templated DNA replication
Regulates: positively regulates DNA endoreduplication
Aspect: biological process
Evidence codes: IEA electronic annotation; ISO sequence orthology; ISS sequence or structural similarity

Genes annotated directly (2):
- E2f7 (E2F transcription factor 7): involved in, ISS; IEA; ISO
- E2f8 (E2F transcription factor 8): involved in, ISS; IEA; ISO
